Organism: Sus scrofa
Source: Gene Ontology annotations
Aspect: molecular function
Evidence codes: IEA electronic annotation; ISS sequence or structural similarity

Genes annotated directly (1):
- MTTP: enables, IEA; ISS

GO term: triglyceride transfer activity
Directly binding to a triglyceride and delivering it either to an acceptor molecule or to a specific location.
Identifier: GO:0140344
Synonyms: triglyceride carrier activity
Parent terms: is a lipid transfer activity
